Transcription factor: MLX (MAX dimerization protein MLX)
Species: Homo sapiens
Database: DoRothEA, low-confidence levels D and E
Confidence scale: A (highest, curated) to E (lowest, predicted from motifs or co-expression)

Confidence E, positive mode of regulation (1360):
DERL1, HPS6, RIOX2, ADIPOR1, SNRPG, ATP6V0B, MRPL4, STN1, PCCA, PPP1R8, ACAT2, PDXDC1, GTF2H1, C14orf119, GTF2E2, GPATCH3, LONP1, STX3, STARD7, PLEKHB2, TSR1, FARSA, IMP3, DCHS2, PTER,
RAB3IP, PRELID3B, PRKCZ, GPR180, UNG, TBCA, POLR2E, NPY1R, TMEM179B, CTNNA3, ACTL6A, SPHK2, MRPL13, TIMM8A, RNPEPL1, LSR, TMEM33, PDPK1, TPRN, CAT, PC, CORO2A, SRP68, TOP1, MIPEP,
STOML2, ACP1, SDHD, TRMT6, MRPS7, NOP56, CNPPD1, MRPS35, FAHD1, NOA1, MRPS11, RAB35, PLEKHA7, NUDCD3, STAT5A, RPL26L1, USP5, COMMD9, CEBPG, PCMT1, POLR2C, ECHS1, TMEM126A, HECTD3, UBE2B,
CACNA2D4, TRIM35, MRPS34, MTRES1, C1QBP, ACAA1, CD58, PSME3IP1, NUDT16L1, VRK3, TXNDC17, CHCHD3, FAM32A, GPATCH11, ARCN1, CBX6, ZBED4, CINP, ATP6V0E1, YWHAE, MCCC2, HDHD5, ACSL5, IARS2, IL10RB,
E2F6, WDR55, ATG4A, DHDDS, SEC24C, PRELID2, ARAF, MTM1, GCNT1, CIAPIN1, EBP, CLPP, SPPL2A, IDH3G, RPP38, TMEM186, TAX1BP1, VDAC3, ZNF292, SUCLG1, GCDH, RGL1, TIMELESS, SEPHS2, ACO2,
ODC1, VPS26C, SPG21, RELB, UTP18, PPP4C, ZC3HC1, TMEM120A, FTSJ3, NDC1, KCMF1, TNK1, MPDU1, APEX1, MARF1, EXOSC5, AP1B1, ARFGAP2, NUP37, TALDO1, TWF1, PDHA1, PGD, MRPS27, SLC35A4,
FLAD1, DDX1, DLAT, DPCD, PSMG3, HOMEZ, COMMD4, CRAT, SLF1, COA6, LARP4B, FAM222B, LACTB2, MMUT, SLC61A1, FAIM, COP1, SNX17, HARBI1, SEMA4C, FDX2, ACOT4, VTA1, TST, MTHFD1,
TRIM11, PLD3, HPS5, PET117, CORO1B, MRPS22, LSM12, PDCD2, SLC67A2, CDK16, RTCB, TSR3, SLC31A1, WDR77, BCAT2, ECE2, TMX1, DNAJC11, STRBP, ACADS, MKKS, RRP36, EIF4EBP1, MRPS10, RRAGB,
EIF2AK1, RNF220, TIMM29, OXA1L, WDR12, GTF2F1, MPLKIP, PLLP, TOR2A, DCTN4, EIF4B, CERS2, CHKA, KIF3B, PLD6, KAT5, NDUFAB1, SMARCD2, ASB2, CYS1, MRPL3, AAR2, RPAP1, PCBP1, RCC1,
CISD3, SDHC, MRPS17, JAGN1, LARP1, ECHDC1, KCTD5, SLC25A3, PSMD7, HNRNPK, CLN3, MARS2, ATP6V0D1, NCAPD3, SCO1, SDHB, LAMTOR5, SQOR, EFHB, PFKFB2, DSG2, TOMM40, MDH2, MFF, SUPT16H,
IDH1, EIF2A, CHMP4C, CMBL, POP7, TGFB2, NDUFA6, YIPF5, MTHFS, SCAMP3, ZDHHC5, MRPL24, CRLS1, GPS1, SLC25A5, JKAMP, MTG1, CHP1, ZDHHC12, EIF4E2, ZNF630, SRPK1, RNF123, OSBP, PRKAG1,
FRMD4A, MRPL22, ERGIC3, TOR1A, FAM117A, SMG5, LTAP1, SLC35F6, MTERF3, KNSTRN, DUSP1, NARS1, MRPS33, DDRGK1, PGM1, IPO11, MRPL37, SPTLC2, DNAAF2, CCNT1, ARPC5, HARS1, IDH3B, TPST2, NAPA,
HACL2, HSD17B4, TJP2, TMEM258, GHITM, COMTD1, MED8, VAMP8, RABGGTA, PSMD3, PRKG1, NUDT22, CCT5, RSL1D1, JPT1, PPP6C, ATG9A, EI24, NAPRT, EIF2S1, ZDHHC4, AREL1, AVEN, MRPL34, OXNAD1,
NKIRAS2, EPRS1, FUT1, DENND6A, TIMM13, PTRH2, BCL2L13, POLR3C, SEC61A1, SLC38A12, CCAR1, TRUB2, VCF1, TMEM183A, CCT8, SNAPC5, XRCC5, LMTK2, UQCRFS1, MRPS16, SMCR8, TZMP1, PCGF1, PGAM5, FITM2,
TMBIM1, DCAF11, CSRP1, SLC25A15, TERB1, KIF13B, EMC8, RAN, VMA12, DERA, KDM4A, ANXA11, CAST, ALG5, SCYL1, COX7B, TIMM21, PCK2, SFT2D1, PRR13, NDUFV3, TUFM, ABCF1, TIMM17A, ATP6V1A,
ABHD12, TIMM50, PREP, EMC3, PLAA, DNM2, DFFA, CAMK1, SLC37A4, RIMOC1, COX10, SLC35A2, CHCHD7, LCMT1, PRDX6, TM9SF2, LNX2, AGTRAP, COPZ1, RABEPK, DDX52, AURKAIP1, GLB1, MRM1, ASAH1,
DMAC2, DNAJA2, SERINC2, RPN2, WDR62, HADH, LDHB, METTL5, MRPL15, CHAF1A, COPS3, SLC39A11, NAA20, BFAR, UBE2L3, TXNDC12, WNT9A, DNASE1L1, VPS25, HM13, FDX1, PRDX3, TOX4, PPP5C, USB1,
ZNF480, RTRAF, PFDN6, DLD, RPRD1B, KRT18, FBH1, HK2, NAA50, PGPEP1, C19orf47, ST3GAL1, ERLIN1, RNF157, ZDHHC3, COG2, VPS33A, TMLHE, CHIC1, PANK4, HACD2, ANP32A, SGPL1, RAB5A, OSGEP,
HCCS, SLC27A4, RNF7, TTI2, PUF60, METAP1, ADIPOR2, TAF8, GYS1, PSMA4, DAZAP2, ARHGEF19, IQGAP2, PTK2B, HGH1, EDEM2, CLPTM1L, CNOT11, YIPF1, SLC39A9, THAP8, SPOCD1, WASHC2A, GSR, SERAC1,
NTHL1, EFL1, NDUFAF1, MRPL40, COQ4, BAZ1A, GMNN, AKR1A1, TXNL1, COX5A, SMAP1, GFUS, AIMP2, TMEM60, MRS2, E2F4, TP53I3, SMUG1, LACTB, PSMG1, BNIP3, ACAA2, ARPC3, METTL13, UBE2R2,
TMX2, NIP7, SIRAL1, FLII, GLRX2, SAE1, CHCHD1, ERP44, LRR1, HEATR3, JTB, SIRT7, C18orf21, SLC29A2, CLTA, EFTUD2, MIEN1, UMPS, NUP88, SMIM3, TAF6L, CLUH, HEXB, DARS2, CLCN5,
HMBS, TNPO2, MRPL35, POLR1B, SAC3D1, PIGS, DERL2, PICALM, PDCD6, TPMT, RER1, HEBP2, ATG3, USP28, PSMD8, C2CD2L, STT3B, TMEM147, DKC1, MCMBP, ACP2, SLC25A38, TULP3, PTDSS1, RMC1,
LSM1, MSRB1, GTF3A, ATIC, SPRYD7, MBD2, ATP6AP1, ETFA, NUBP1, WIPI1, ELOA, QTRT1, CEP76, ATP5F1C, SLC13A3, PTAFR, TSNARE1, PRDX4, EEF2KMT, HEXA, AHCY, PSMD1, CRB3, RALB, COX16,
POP4, POLR3K, SSRP1, PPP1R11, AACS, HACL1, MRPL36, NABP2, TMEM192, SPR, MOCOS, SNU13, RBM47, LYPD1, ATP1B1, TBC1D14, FOXP1, CSTF2, CISD2, PSMA6, PSEN1, PAFAH2, ARPC1A, DLST, RSPRY1,
RXRA, TOMM22, CNDP2, GALNT7, DAD1, PUS3, ATP5MC3, MED19, KDM1B, PMM1, DPP9, MMADHC, NDUFAF4, COPG1, SNRPC, TDG, PPP1R12A, MCUR1, BRCC3, RAD23A, MGAT4B, NMT1, MED31, GDE1, PDHX,
RTF2, SAMM50, TIMCC, PCYT2, RPS6KA1, SEC23B, ELOVL1, NUDT5, NIPA2, AIFM1, AFG3L2, FDPS, CDC123, ACBD5, BLVRB, DDOST, HDLBP, PEX11A, WWC1, ATP5PB, PSMD4, PEX26, MLYCD, COQ2, GPN3,
SPATA2, BRI3, MGAT1, SPCS1, MRPL27, UBAP2, VAC14, FAM174C, MED11, LZTS2, NHSL3, C1QTNF3, FAM120A, TMED1, TMEM69, SLC35A3, GNS, CNOT8, CHAC2, GCLC, FASTKD3, GLRX, DLG3, PHF5A, SSNA1,
SLAMF8, CEP85, GOT1, OXSM, TSG101, DYNC1LI1, SCPEP1, CSRP2, NDUFB5, NGLY1, POLR3B, MYL12B, RGP1, LYPLA2, PDGFB, MPC1, ILF3, ABCB7, UTP4, UTP11, SENP3, PHETA1, DAP3, TINF2, PSME3,
KARS1, DDX28, DOLPP1, MPI, HDDC2, CYB561D2, RASSF2, TBC1D2, KBTBD4, PSMB5, GLRX3, RPUSD3, RANBP3, TMEM59, VTI1B, NDUFB9, SUB1, TKT, TP53RK, HADHA, DCAF12, ATP5F1A, COPB1, DPP3, MTF1,
MAVS, SIRT1, WASHC2C, CIAO2A, LYRM2, FER1L5, SMIM15, CS, ZNF468, FNDC3A, RNF135, SFXN4, EIF3D, DCUN1D5, NDUFA9, ATG16L1, BHLHE40, PPP1R7, NME6, ASH2L, TTC39A, AKR1B10, MCTS1, DNAJC5, ATP6V1B2,
DECR1, ACTMAP, ISCA2, GRINA, ABHD15, SPRED3, FASTKD4, PSMC2, PPP2R5D, MED18, MRPS12, TAF12, GPN1, ESRRA, IMMT, PGK1, VAPA, SREK1, EIF2B2, PPARG, RMDN3, DCTN2, TMEM102, PRKRA, SNAPIN,
DRC3, SUPT4H1, PTPN18, TECPR1, C9orf78, PGBD4, MYH14, UGP2, GRPEL1, C5orf22, RAE1, ABRACL, PIGO, RABIF, NARS2, RAB3D, LAMTOR1, ECI1, RCAN3, DHX32, TRAPPC8, MAPKAPK3, SS18L2, DRG1, SAR1B,
CRISPLD1, FBXO45, ZNF512, ARFGEF2, KCTD21, SLC35F2, SLC36A1, LPCAT3, UQCRC1, FUCA2, TACO1, DDI2, FBXW5, ATXN7L3, DPH3, C6orf47, SLC25A1, DAXX, ACO1, CCT7, GLE1, TIMM22, NOB1, CEP20, ABCF3,
DPYSL3, SPRING1, ARMCX4, TXNDC9, HIPK2, TYW2, SLC25A24, SLC31A2, RPA3, ATP6V1D, NEU1, ZNF227, UQCC6, FXR2, PCDHGA7, PWP1, CASP7, DNAJA3, GET3, TM9SF4, PTBP1, BRMS1, PEX19, TMEM127, CPM,
ERGIC1, UBE2D1, PSMD9, SLC7A7, PTPN3, TPRKB, PSMB7, ZDHHC16, TMEM223, USP32, WSB2, PDLIM7, LETM1, NUP50, TNIP1, ELP3, ZNF57, RPLP0, RPP25, SLC4A1AP, PARK7, PSMD14, NOC2L, TPM3, MROH1,
MACROH2A1, CYTH3, UQCRC2, ZMYND19, KPNB1, PGP, HNRNPAB, HINT1, RTCA, DCLK2, YIPF2, MRPS5, AKR1C3, ITPA, TFB2M, MRPS30, PSMA5, USP11, CLPTM1, SND1, ECI2, RPLP2, ECHDC3, HADHB, PSMC5,
ACTR1A, DHCR24, MOCS1, NFU1, MRPL19, PIP4K2C, NXN, PCNA, PLPP6, LONP2, FABP9, ATP6V1E1, DHPS, NLN, CCT3, TGFA, ME2, ATP6V1H, PDLIM3, NUDT15, ACAD9, TSC2, THUMPD3, APPL2, EIF2AK4,
GOLGA7, ZNF622, PNPO, OGDH, CLN6, CSTB, PLPBP, EHHADH, WRNIP1, RRS1, CSNK2A1, KCNU1, CENPBD1P, GALE, AURKA, ACVR1B, AGPAT5, YWHAB, TMEM106C, GPX1, POLR2B, CRMP1, YME1L1, GRSF1, MRPL58,
QRSL1, CLP1, SNRPA, ORMDL2, YRDC, CDKL3, HAUS2, PLS1, DCTD, GFOD2, PIK3CB, DCTPP1, SLC25A20, SMIM20, ZBTB7B, TMBIM6, BPNT1, HSD17B10, NIF3L1, DHRS7B, POR, SCAMP2, NTAQ1, MAPKAP1, RITA1,
GBA1, PRMT5, PSMA7, GSKIP, KDM4C, CHCHD4, ACOX1, KPNA4, FOXM1, SLC50A1, MRPS28, LSM14B, UBE4B, EIF3M, ARF6, BAX, B4GALT4, TADA2B, SDAD1, AVL9, SSU72, SLC37A1, PIAS4, RPP40, TFCP2L1,
BCKDHA, CRCP, RPN1, MEN1, COA3, PROSER1, ZNF335, HNRNPF, SELENOS, ZMYND12, GTPBP8, GALK2, PYROXD1, UBE2G1, WDR81, ZNHIT3, GLTP, AIRIM, DHX16, TADA1, EIF3K, CCNQ, SNAP29, ACOT13, VDAC2,
RPIA, NADK, INTS10, RPUSD4, CCDC43, RELL2, RNF4, STK16, RIOK1, TTC1, RMI1, ZW10, RAB7A, FLVCR2, ADSL, PHB1, MYD88, CMAS, TMEM164, COX15, TET3, GNPTG, SHMT1, GMPS, TSFM,
TMEM9B, GRAMD4, SLC35C1, RIDA, FKBP15, PRKCD, ATP5F1B, SLC38A7, NHERF1, MRM2, TFG, NSF, MTCH2, NOP10, RAMAC, PRKAB1, MTFP1, TOM1, PHF3, MRPS18C, CIAO1, ALG3, SNRNP40, ERAL1, TIMMDC1,
FUCA1, APH1A, HAPSTR1, AFF4, ZNF84, VDAC1, MRPL45, TMEM250, GUCD1, TSPAN14, CYC1, PPP1CA, PPP1R12B, POLDIP2, NSDHL, MCAT, TMEM11, MRPS9, PUDP, BTF3L4, TUBGCP4, COQ9, BAG6, COA7, MORC2,
ANKEF1, DIAPH1, MRPS23, ATP1A1, SNF8, ALAS1, MVK, TMEM41A, FILIP1L, GCHFR, PTPMT1, LYPLA1, USP39, SGO1, SCAP, RETSAT, CYCS, TIMM23, MICOS13, MRPL9, DBI, PDCD6IP, MRPL30, TMC6, TFIP11,
NOP14, SMPDL3A, PSMG2, PI4K2B, TMCO1, MARCHF8, FMN1, NDFIP2, C2, LRRC47, SNX12, MRPS2, NDUFA8, PSMD13, OGDHL, CCND3, SLC25A13, NAGLU, MRPL46, TTC38, CPSF3, PPIA, COA4, PPP2R5A, GNB2,
MTIF3, SNX11, ASCC2, UFSP1, GPR157, AGPAT3, STX4, SNRPE, METTL9, FAH, LAMP1, CHPT1, CEBPA, UBE2Q1, RC3H2, MCOLN1, TRMT10C, PDP2, NANS, TSEN2, NCSTN, ZNF789, HAX1, ERP29, GRPEL2,
SERBP1, APRT, CLIC1, XTBD1, GLYR1, NIT1, ALDH9A1, SLC35B1, MAPK13, BORA, AK2, TARS1, SRSF9, FAF1, BRI3BP, SLC25A11, INTS14, HDAC5, FAM219B, SLC66A1, DENND2D, TMEM63B, TOM1L2, SMTN, IMPA1,
RNF41, CLDN23, GFM2, USP10, YARS2, SEC11A, UBE3C, UBAP2L, LEO1, ALOX15B, PKN1, LRRC8D, C6orf136, ATP5PD, C6orf120, GON7, COA8, TUBG1, PPCS, PRORP, RAVER1, BLOC1S1, MPST, MIOS, SEC13,
RARS1, TXNDC11, TOR4A, SF3B3, HDAC1, UQCRH, DNAJC16, EHBP1L1, EIF3I, OPN3, NFS1, IRAK1, LATS2, LYSET, PDXK, RPL7L1, MOB3A, APEH, MON1B, ASNSD1, EME1, PA2G4, FH, ACTR8, APMAP,
RAB5IF, PDSS1, MGST1, PPARA, RHNO1, ALG1, TNPO3, SDHA, MYG1, IK, PARS2, CPT2, DNAJC1, FLCN, STX12, NUDT19, FHDC1, DNAJB12, ARID5A, PDCD10, PABPC4, TMEM53, SLC35D2, LLPH, MYCBP,
CYB5B, MAD2L1BP, PLGRKT, AIFM2, DCXR, YIPF3, KGD4, FASTKD5, ARHGEF25, TTLL12, BCKDK, PCTP, BCAP31, CCT6A, COASY, RIC1, IMP4, MED28, SDF4, AP1M1, MAPK3, MRPS18B, APEX2, MRPL39, RAP1GDS1,
PALB2, DDT, HMOX2, SMPD2, EBNA1BP2, UBL4A, ABITRAM, ZDHHC7, SLC52A2, UBE2A, MPHOSPH10, WDR45, MRPL47, PGAP6, SHMT2, HTATIP2, HOXC5, MTIF2, ACSS2, HSD17B11, KEAP1, FMR1, YKT6, CPXM2, PCCB,
OS9, ASS1, NDUFS3, CELF6, ASL, DDX54, GFER, MRPS15, ABHD5, MPV17L2, CCT4, CYB5R1, TRAPPC3, HDDC3, GNG5, SRRD, DVL2, GART, POLR2D, CPTP, SUPV3L1, MRPL44, GTF3C6, OCIAD2, CTSD,
COPS7A, B4GALNT3, DPH5, USP9X, RPF1, GNL1, PLEKHJ1, GDI2, ZZEF1, USHBP1
